# cellular response to acidic pH

Organism: Mus musculus
Source: Gene Ontology annotations
Aspect: biological process
Evidence codes: IDA direct assay; IEA electronic annotation; IMP mutant phenotype; ISO sequence orthology; ISS sequence or structural similarity

Any process that results in a change in state or activity of a cell (in terms of movement, secretion, enzyme production, gene expression, etc.) as a result of a pH stimulus with pH < 7. pH is a measure of the acidity or basicity of an aqueous solution.

Genes annotated directly (11):
- Chp1 (calcineurin-like EF hand protein 1): involved in, ISS
- Gpr4 (G protein-coupled receptor 4): involved in, IMP PMID:20798260; IDA PMID:33478938; IDA PMID:39753131; IEA; 1 more
- Gpr65 (G-protein coupled receptor 65): involved in, ISS; ISO
- Gpr68 (G protein-coupled receptor 68): involved in, ISS; IEA; ISO
- Kcnk1 (potassium channel, subfamily K, member 1): involved in, ISO; IEA
- Kcnk4 (potassium channel, subfamily K, member 4): involved in, ISS; ISO
- Pkd1l3 (polycystic kidney disease 1 like 3): involved in, IDA PMID:16891422
- Pkd2l1 (polycystic kidney disease 2-like 1): involved in, IDA PMID:16891422; IDA PMID:29567962
- Rab11b (RAB11B, member RAS oncogene family): involved in, ISS; IEA; ISO
- Slc9a1 (solute carrier family 9 (sodium/hydrogen exchanger), member 1): involved in, ISS; IEA; ISO
- Trpv1 (transient receptor potential cation channel, subfamily V, member 1): involved in, ISS; ISO; IEA

Genes annotated directly: involved in, IEA; ISO (5):
- Kcnk3 (potassium channel, subfamily K, member 3)
- Kcnk9 (potassium channel, subfamily K, member 9)
- Scnn1a (sodium channel, nonvoltage-gated 1 alpha)
- Scnn1b (sodium channel, nonvoltage-gated 1 beta)
- Scnn1g (sodium channel, nonvoltage-gated 1 gamma)

Genes annotated directly: involved in, ISO (5):
Gnaq Gnas Kcne1 Asic2 Rab11fip5

Shown not to apply (1):
- Pkd1l3 : involved in, IMP PMID:20605874

Identifier: GO:0071468
Parent terms: is a response to acidic pH; is a cellular response to pH
